Organism: Drosophila melanogaster
Source: FlyEnrichr library GO Biological Process GeneRIF Predicted zscore
Set type: genes predicted for the term from their co-expression with genes already linked to it

Genes (98):
- Idh (Isocitrate dehydrogenase)
- SecCl (Secretory chloride channel)
- Prestin (prestin)
- Lpin (Lipin)
- whd (withered)
- ninaD (neither inactivation nor afterpotential D)
- mAcon1 (Mitochondrial aconitase 1)
- TyrR (Tyramine receptor)
- cnc (cap-n-collar)
- CG6178 (uncharacterized protein)
- eas (easily shocked)
- Vha13 (Vacuolar H[+] ATPase 13kD subunit)
- smp-30 (Senescence marker protein-30)
- Wdr62 (WD repeat domain 62)
- nec (necrotic)
- betaTub97EF (beta-Tubulin at 97EF)
- Lapsyn (Leucine-rich repeat activity-regulated protein at synapses)
- Pink1 (PTEN-induced putative kinase 1)
- Eno (Enolase)
- Oda (Ornithine decarboxylase antizyme)
- foxo (forkhead box, sub-group O)
- Lsd-2 (Lipid storage droplet-2)
- Zip89B (Zinc/iron regulated transporter-related protein 89B)
- sals (sarcomere length short)
- Trpml (Transient receptor potential cation channel, mucolipin)
- PGRP-LB (Peptidoglycan recognition protein LB)
- Sesn (Sestrin)
- PGRP-SC1a (Peptidoglycan recognition protein SC1a)
- Vha44 (Vacuolar H[+] ATPase 44kD subunit)
- Zasp52 (Z band alternatively spliced PDZ-motif protein 52)
- Mfe2 (peroxisomal Multifunctional enzyme type 2)
- Gk1 (Glycerol kinase 1)
- Gclc (Glutamate-cysteine ligase catalytic subunit)
- Galphaf (G protein alpha subunit f)
- wat (waterproof)
- Zasp66 (Z band alternatively spliced PDZ-motif protein 66)
- D2hgdh (D-2-hydroxyglutaric acid dehydrogenase)
- Efr (ER GDP-fucose transporter)
- Treh (Trehalase)
- Nha2 (Na[+]/H[+] hydrogen antiporter 2)
- wdp (windpipe)
- mlt (mulet)
- Men (Malic enzyme)
- speck (speck)
- Aldh (Aldehyde dehydrogenase)
- Rim2 (Replication in mitochondria 2)
- Mlp84B (Muscle LIM protein at 84B)
- WASp (WASp)
- wupA (wings up A)
- PGRP-LC (Peptidoglycan recognition protein LC)
- Alas (Aminolevulinate synthase)
- GATAe (GATAe)
- Lerp (lysosomal enzyme receptor protein)
- salt (salty dog)
- Tps1 (Trehalose-6-phosphate synthase 1)
- sws (swiss cheese)
- mino (minotaur)
- Rift (Riboflavin transporter)
- Marf (Mitochondrial assembly regulatory factor)
- mesh (mesh)
- Irk2 (Inwardly rectifying potassium channel 2)
- Nha1 (Na[+]/H[+] hydrogen antiporter 1)
- Vha16-1 (Vacuolar H[+] ATPase 16kD subunit 1)
- cry (cryptochrome)
- Pkg21D (Protein kinase, cGMP-dependent at 21D)
- Fmo-2 (Flavin-containing monooxygenase 2)
- Acsl (Acyl-CoA synthetase long-chain)
- Desat1 (Desaturase 1)
- Vha55 (Vacuolar H[+]-ATPase 55kD subunit)
- Ssk (Snakeskin)
- Gpdh1 (Glycerol-3-phosphate dehydrogenase 1)
- Indy (I'm not dead yet)
- Pebp1 (Phosphatidylethanolamine-binding protein 1)
- mxt (mextli)
- Myo61F (Myosin 61F)
- mmy (mummy)
- anchor (anchor)
- LpR1 (Lipophorin receptor 1)
- exex (extra-extra)
- bgm (bubblegum)
- Gal (beta galactosidase)
- CLIP-190 (Cytoplasmic linker protein 190)
- Iris (iris)
- HDAC6 (Histone deacetylase 6)
- pHCl-2 (pH-sensitive chloride channel 2)
- Amph (Amphiphysin)
- Dif (Dorsal-related immunity factor)
- Mpc1 (Mitochondrial pyruvate carrier)
- fbl (fumble)
- up (upheld)
- Gpo1 (Glycerophosphate oxidase 1)
- Pdxk (Pyridoxal kinase)
- Pld (Phospholipase D)
- SdhB (Succinate dehydrogenase, subunit B (iron-sulfur))
- ACC (Acetyl-CoA carboxylase)
- Fer2LCH (Ferritin 2 light chain homologue)
- Irk1 (Inwardly rectifying potassium channel 1)
- Mdr50 (Multi drug resistance 50)

Set: regulation of proton transport (GO:0010155)
